Disease: neurodevelopmental disorder with or without seizures and gait abnormalities
Species: Homo sapiens
Database: GenCC gene-disease validity submissions
Identifier: MONDO:0060641

Genes (1):
- GRIA4 (glutamate ionotropic receptor AMPA type subunit 4): moderate (autosomal dominant, Ambry Genetics); moderate (autosomal dominant, ClinGen) PMID:18316356 PMID:27080385; moderate (autosomal dominant, Illumina) PMID:20662939 PMID:29220673; strong (autosomal dominant, Labcorp Genetics (formerly Invitae)) PMID:29220673; 2 more
